OGT (Homo sapiens): relations recorded in curated interaction databases (part 2 of 2)

OGT interacts with PHF21A (BioGRID) [PMID 34709266]; PHF6 (BioGRID) [PMID 32994395]; PHF8 (BioGRID) [PMID 27183383]; PHGDH (IntAct/BioGRID) [PMID 28877994, 32994395]; PI4K2A (BioGRID) [PMID 32994395]; PICALM (BioGRID) [PMID 32994395]; PIH1D1 (BioGRID) [PMID 28515276]; PIK3R2 (IntAct) [PMID 28169297]; PIP4K2C (BioGRID) [PMID 32994395]; PKM (BioGRID) [PMID 32994395]; PKP4 (BioGRID) [PMID 32994395]; PLD3 (BioGRID) [PMID 32994395]; PLEKHA4 (BioGRID) [PMID 31091453]; PLEKHA7 (IntAct) [PMID 28877994]; PLEKHO1 (BioGRID) [PMID 32994395]; PLIN2 (BioGRID) [PMID 32994395]; PLS3 (BioGRID) [PMID 32994395]; PM20D2 (BioGRID) [PMID 32994395]; PMPCA (BioGRID) [PMID 32994395]; PMPCB (BioGRID) [PMID 35831314]; PNKP (BioGRID) [PMID 32994395]; PNMA8A (BioGRID) [PMID 32994395]; POGLUT3 (BioGRID) [PMID 32994395]; POLD2 (BioGRID) [PMID 32994395]; POLDIP3 (BioGRID) [PMID 32994395].
OGT interacts with POLM (BioGRID) [PMID 32994395]; POLR1E (BioGRID) [PMID 32994395]; POLR1G (BioGRID) [PMID 34079125]; POLR3C (BioGRID) [PMID 32994395]; POLR3D (BioGRID) [PMID 32994395]; POMK (BioGRID) [PMID 32994395]; PPAT (BioGRID) [PMID 32994395]; PPHLN1 (BioGRID) [PMID 32994395]; PPM1F (BioGRID) [PMID 32994395]; PPME1 (BioGRID) [PMID 22863883]; PPP1CA (BioGRID) [PMID 22939629]; PPP1CB (BioGRID) [PMID 22939629]; PPP1CC (IntAct) [PMID 27505673]; PPP1R10 (HPRD) [PMID 17000644]; PPP1R7 (BioGRID) [PMID 32994395]; PPP2R1A (BioGRID) [PMID 32994395]; PPP2R1B (BioGRID) [PMID 32994395]; PPP2R2B (IntAct) [PMID 19156129]; PPP2R5C (BioGRID) [PMID 32994395]; PPP2R5E (BioGRID) [PMID 32994395]; PPP3CA (BioGRID) [PMID 32994395]; PPP5C (BioGRID) [PMID 32994395]; PRC1 (BioGRID) [PMID 32994395]; PRCP (BioGRID) [PMID 32994395]; PRIM1 (BioGRID) [PMID 32994395].
OGT interacts with PRIM2 (BioGRID) [PMID 32994395]; PRKAR1A (BioGRID) [PMID 32994395]; PRKAR2A (BioGRID) [PMID 32994395]; PRKAR2B (BioGRID) [PMID 32994395]; PRKN (BioGRID) [PMID 35256949, 35509820]; PRMT1 (BioGRID) [PMID 34728620]; PRORP (BioGRID) [PMID 32994395]; PRPF19 (BioGRID) [PMID 32994395]; PRPF31 (BioGRID) [PMID 32994395]; PRPF8 (DIP) [PMID 21209336]; PRRC1 (BioGRID) [PMID 32994395]; PSG1 (IntAct/BioGRID) [PMID 25416956]; PSIP1 (BioGRID) [PMID 32994395, 35831314]; PSMB2 (BioGRID) [PMID 32723828]; PSMC1 (BioGRID) [PMID 32994395]; PSMC2 (BioGRID) [PMID 32994395]; PSMC3 (BioGRID) [PMID 32994395]; PSMC4 (BioGRID) [PMID 32994395]; PSMC5 (BioGRID) [PMID 32994395]; PSMD12 (BioGRID) [PMID 32994395]; PSMD4 (BioGRID) [PMID 32994395]; PSPC1 (IntAct/BioGRID) [PMID 27705803, 32994395, 35271311]; PSPH (BioGRID) [PMID 26344197]; PTBP1 (BioGRID) [PMID 32994395]; PTBP2 (BioGRID) [PMID 32994395].
OGT interacts with PTBP3 (IntAct) [PMID 22575643]; PTGES3L-AARSD1 (BioGRID) [PMID 32994395]; PTPRO (BioGRID) [PMID 32994395]; PUF60 (BioGRID) [PMID 32994395]; PURA (BioGRID) [PMID 32994395]; PWP1 (BioGRID) [PMID 32994395]; QRSL1 (BioGRID) [PMID 32994395]; RAB11FIP2 (BioGRID) [PMID 32994395]; RAD23A (BioGRID) [PMID 32994395]; RAD23B (BioGRID) [PMID 32994395]; RAN (BioGRID) [PMID 35271311]; RANGAP1 (BioGRID) [PMID 32994395]; RAP1GDS1 (BioGRID) [PMID 32994395]; RARA (BioGRID) [PMID 32994395]; RARS1 (BioGRID) [PMID 32994395]; RARS2 (BioGRID) [PMID 32994395]; RBAK (HPRD) [PMID 17000644]; RBBP4 (BioGRID) [PMID 32994395, 35831314]; RBBP5 (IntAct/BioGRID) [PMID 23353889, 23508102, 27705803, 31076518, 35831314]; RBBP7 (BioGRID) [PMID 32994395, 35831314]; RBFOX2 (BioGRID) [PMID 32994395]; RBM14 (BioGRID) [PMID 32994395, 35271311]; RBM17 (BioGRID) [PMID 32994395]; RBM22 (BioGRID) [PMID 32994395]; RBM23 (BioGRID) [PMID 32994395].
OGT interacts with RBM39 (BioGRID) [PMID 32994395]; RBM42 (BioGRID) [PMID 32994395]; RBM45 (BioGRID) [PMID 32994395]; RBMS1 (BioGRID) [PMID 32994395]; RBMX (BioGRID) [PMID 32994395]; RBPJ (IntAct/BioGRID) [PMID 25609649, 36129980]; RC3H1 (BioGRID) [PMID 26170170]; RC3H2 (IntAct/BioGRID) [PMID 27705803, 30209976]; RCC1 (BioGRID) [PMID 32994395]; RCN2 (BioGRID) [PMID 32994395]; RCOR1 (BioGRID) [PMID 34709266]; RELA (IntAct/BioGRID) [PMID 17882263]; REPIN1 (BioGRID) [PMID 32994395]; REXO4 (BioGRID) [PMID 32994395]; RHOBTB1 (BioGRID) [PMID 31871319]; RIC8A (BioGRID) [PMID 32994395]; RIGI (BioGRID) [PMID 32513696]; RING1 (BioGRID) [PMID 32994395]; RIOX2 (BioGRID) [PMID 32994395]; RNASEH2B (BioGRID) [PMID 35831314]; RNH1 (BioGRID) [PMID 32994395]; RNPS1 (BioGRID) [PMID 32994395]; RO60 (BioGRID) [PMID 32994395]; RPL10 (BioGRID) [PMID 32994395]; RPL10A (BioGRID) [PMID 32994395].
OGT interacts with RPL11 (BioGRID) [PMID 32994395]; RPL12 (BioGRID) [PMID 32994395]; RPL13 (BioGRID) [PMID 32994395]; RPL22 (BioGRID) [PMID 32994395]; RPL24 (BioGRID) [PMID 32994395]; RPL3 (BioGRID) [PMID 32994395]; RPL30 (BioGRID) [PMID 32994395]; RPL4 (BioGRID) [PMID 32994395]; RPL5 (BioGRID) [PMID 32994395]; RPL6 (BioGRID) [PMID 32994395]; RPL7 (BioGRID) [PMID 32994395]; RPL8 (BioGRID) [PMID 32994395]; RPL9 (BioGRID) [PMID 32994395]; RPL9P7 (BioGRID) [PMID 32994395]; RPL9P8 (BioGRID) [PMID 32994395]; RPLP0 (BioGRID) [PMID 32994395]; RPN1 (IntAct) [PMID 28877994]; RPRD1B (IntAct/BioGRID) [PMID 22863883, 28877994]; RPS2 (BioGRID) [PMID 32994395]; RPS24 (BioGRID) [PMID 32994395]; RPS3 (BioGRID) [PMID 32994395]; RPS3A (BioGRID) [PMID 32994395]; RPS4X (BioGRID) [PMID 32994395]; RPS7 (BioGRID) [PMID 32994395]; RPSA (IntAct/BioGRID) [PMID 28877994, 32994395].
OGT interacts with RRBP1 (IntAct) [PMID 28877994]; RREB1 (HPRD) [PMID 17000644]; RRP1 (BioGRID) [PMID 32994395]; RRP1B (BioGRID) [PMID 32994395]; RRP8 (BioGRID) [PMID 32994395]; RRS1 (BioGRID) [PMID 32994395]; RSBN1 (HPRD) [PMID 17000644]; RSPRY1 (IntAct) [PMID 28877994]; RSRC2 (BioGRID) [PMID 32994395]; RTCB (BioGRID) [PMID 32994395]; RTF2 (IntAct/BioGRID) [PMID 26496610]; RTN4 (BioGRID) [PMID 32994395]; RUVBL1 (BioGRID) [PMID 32994395]; RUVBL2 (BioGRID) [PMID 32994395]; SAAL1 (BioGRID) [PMID 32994395]; SAFB (IntAct) [PMID 28877994]; SAP25 (BioGRID) [PMID 16449650]; SAP30 (BioGRID) [PMID 35831314]; SAP30BP (IntAct/BioGRID) [PMID 32296183, 32994395]; SARS1 (BioGRID) [PMID 32994395, 36045101]; SARS2 (BioGRID) [PMID 32994395]; SCAI (IntAct/BioGRID) [PMID 32296183, 32994395]; SCLY (BioGRID) [PMID 32994395]; SCP2 (BioGRID) [PMID 32994395]; SCRIB (BioGRID) [PMID 32994395].
OGT interacts with SCRN1 (BioGRID) [PMID 32994395]; SDC4 (IntAct) [PMID 28877994]; SDE2 (BioGRID) [PMID 32994395]; SEC13 (IntAct) [PMID 28877994]; SEC23A (IntAct) [PMID 28877994]; SEC23B (IntAct) [PMID 28877994]; SEC24C (IntAct) [PMID 28877994]; SEC62 (BioGRID) [PMID 32994395]; SEH1L (IntAct) [PMID 28877994]; SEMA7A (IntAct) [PMID 28877994]; SENP2 (BioGRID) [PMID 32994395]; SEPHS1 (IntAct) [PMID 28877994]; SEPTIN11 (BioGRID) [PMID 32994395]; SEPTIN2 (IntAct) [PMID 28877994]; SEPTIN7 (IntAct/BioGRID) [PMID 28877994, 32994395]; SERBP1 (BioGRID) [PMID 32994395]; SERPINH1 (IntAct/BioGRID) [PMID 28877994, 32994395]; SET (IntAct) [PMID 28877994]; SETD1A (IntAct/BioGRID) [PMID 23353889, 27705803, 28877994, 29474905, 31076518]; SETD7 (BioGRID) [PMID 32994395]; SF1 (IntAct/BioGRID) [PMID 28877994, 32994395]; SF3A2 (BioGRID) [PMID 32994395]; SF3A3 (BioGRID) [PMID 32994395]; SF3B4 (BioGRID) [PMID 32994395]; SFPQ (IntAct/BioGRID) [PMID 28877994, 32994395].
OGT interacts with SGF29 (IntAct) [PMID 28877994]; SGSH (BioGRID) [PMID 32994395]; SGTA (IntAct) [PMID 28877994]; SH3GL1 (IntAct) [PMID 28877994]; SH3GLB2 (BioGRID) [PMID 32994395]; SH3KBP1 (IntAct) [PMID 28877994]; SHKBP1 (IntAct) [PMID 28877994]; SHMT2 (BioGRID) [PMID 32994395]; SHOC2 (BioGRID) [PMID 32994395]; SIN3A (BioGRID/HPRD) [PMID 12150998, 16505006, 35831314]; SIPA1L3 (IntAct) [PMID 28877994]; SLBP (IntAct) [PMID 28877994]; SLIT2 (BioGRID) [PMID 32994395]; SMAD2 (BioGRID) [PMID 27703004]; SMARCD1 (BioGRID) [PMID 32994395]; SMARCD2 (BioGRID) [PMID 32994395]; SMARCE1 (BioGRID) [PMID 32994395]; SMCHD1 (IntAct/BioGRID) [PMID 27705803]; SMN1 (IntAct) [PMID 28877994]; SMN2 (IntAct) [PMID 28877994]; SMPDL3B (BioGRID) [PMID 32994395]; SMTN (IntAct) [PMID 28877994]; SMURF1 (BioGRID) [PMID 23184937]; SNAI1 (BioGRID) [PMID 29331416]; SNAP29 (IntAct/DIP) [PMID 25419848].
OGT interacts with SNAP91 (HPRD) [PMID 8063760]; SNIP1 (BioGRID) [PMID 30404004]; SNRNP70 (IntAct/BioGRID) [PMID 28877994, 32994395]; SNRPA (BioGRID) [PMID 35271311]; SNW1 (IntAct/BioGRID) [PMID 28877994, 32994395]; SNX4 (BioGRID) [PMID 32994395]; SNX5 (BioGRID) [PMID 32994395]; SNX6 (BioGRID) [PMID 32994395]; SNX9 (IntAct) [PMID 28877994]; SORBS1 (IntAct) [PMID 28877994]; SORBS2 (IntAct) [PMID 28877994]; SP1 (BioGRID/HPRD) [PMID 9343410, 35831314]; SPAST (BioGRID) [PMID 32994395]; SPATA7 (IntAct/BioGRID) [PMID 27705803]; SPATS2 (BioGRID) [PMID 32994395]; SPATS2L (BioGRID) [PMID 32994395]; SPINT1 (IntAct) [PMID 28877994]; SPOUT1 (BioGRID) [PMID 32994395]; SPTAN1 (IntAct) [PMID 28877994]; SPTBN1 (IntAct/HPRD) [PMID 17000644, 28877994]; SQSTM1 (IntAct/BioGRID) [PMID 28877994, 32994395]; SRC (IntAct) [PMID 28877994]; SRF (HPRD) [PMID 1512232]; SRFBP1 (BioGRID) [PMID 32994395]; SRP54 (BioGRID) [PMID 32994395].
OGT interacts with SRP68 (BioGRID) [PMID 32994395]; SRP72 (BioGRID) [PMID 32994395]; SRRM2 (IntAct) [PMID 28877994]; SRRT (IntAct) [PMID 28877994]; SRSF11 (BioGRID) [PMID 32994395]; SRSF6 (BioGRID) [PMID 32994395]; SRSF7 (BioGRID) [PMID 32994395]; SSB (BioGRID) [PMID 32994395]; SSR1 (IntAct) [PMID 28877994]; SSR4 (IntAct/BioGRID) [PMID 27705803]; ST13 (BioGRID) [PMID 32994395]; STAU1 (BioGRID) [PMID 32994395]; STAU2 (BioGRID) [PMID 32994395]; STIP1 (BioGRID) [PMID 32994395]; STK24 (BioGRID) [PMID 32994395]; STK25 (BioGRID) [PMID 32994395]; STK26 (BioGRID) [PMID 32994395]; STK3 (BioGRID) [PMID 32994395]; STK4 (BioGRID) [PMID 32994395]; STOML2 (IntAct/BioGRID) [PMID 28877994, 32994395]; STON2 (IntAct) [PMID 28877994]; SUDS3 (BioGRID) [PMID 35831314]; SUMO1 (IntAct/HPRD) [PMID 17000644]; SURF2 (BioGRID) [PMID 22863883]; SYAP1 (BioGRID) [PMID 32994395].
OGT interacts with SYNCRIP (BioGRID) [PMID 32994395]; TAB1 (IntAct/BioGRID) [PMID 22307082, 27505673, 32994395]; TAB3 (BioGRID) [PMID 27009840]; TADA2B (BioGRID) [PMID 32994395]; TADA3 (BioGRID) [PMID 32994395]; TAF15 (BioGRID) [PMID 32994395]; TAF7 (BioGRID) [PMID 32994395]; TARBP2 (BioGRID) [PMID 32994395]; TBCE (BioGRID) [PMID 32994395]; TBCEL (BioGRID) [PMID 32994395]; TBL1XR1 (BioGRID) [PMID 32994395]; TCF4 (IntAct/BioGRID) [PMID 25609649]; TCP1 (BioGRID) [PMID 32994395]; TCP11L1 (BioGRID) [PMID 32994395]; TCTE1 (IntAct) [PMID 26638075]; TEDC1 (BioGRID) [PMID 32994395]; TEDC2 (BioGRID) [PMID 32994395]; TENT2 (BioGRID) [PMID 32994395]; TERF1 (BioGRID) [PMID 32994395]; TERF2IP (BioGRID) [PMID 32994395, 34079125]; TET1 (IntAct/BioGRID) [PMID 23353889, 25517638, 27705803]; TET2 (IntAct/BioGRID) [PMID 23222540, 23353889, 25416956, 29735542, 30404004]; TET3 (IntAct) [PMID 23222540, 23353889]; TF (DIP) [PMID 21209336]; TFDP1 (BioGRID) [PMID 32994395].
OGT interacts with TFG (BioGRID) [PMID 32994395]; THAP1 (BioGRID) [PMID 20200153]; THAP11 (IntAct/BioGRID) [PMID 26186194, 28514442, 32994395, 33961781]; THAP2 (IntAct/BioGRID) [PMID 28514442, 33961781]; THAP3 (BioGRID) [PMID 20200153, 33961781]; THAP6 (BioGRID) [PMID 33961781]; THRAP3 (BioGRID) [PMID 32994395]; THUMPD1 (BioGRID) [PMID 32994395]; TIFAB (IntAct) [PMID 32101751]; TIPARP (BioGRID) [PMID 35439318]; TLK2 (IntAct) [PMID 33323470]; TLR6 (HPRD) [PMID 17000644]; TLR9 (BioGRID) [PMID 30277474]; TMCC3 (BioGRID) [PMID 32994395]; TMEM30A (BioGRID) [PMID 32994395]; TMPO (BioGRID) [PMID 32994395]; TMX3 (BioGRID) [PMID 32994395]; TNS2 (BioGRID) [PMID 28675297]; TOE1 (BioGRID) [PMID 32994395]; TOM1 (BioGRID) [PMID 32994395]; TOM1L1 (BioGRID) [PMID 22863883]; TOMM70 (BioGRID) [PMID 32994395]; TOR1AIP1 (BioGRID) [PMID 32994395]; TOR1AIP2 (BioGRID) [PMID 32994395]; TP53 (BioGRID) [PMID 32994395].
OGT interacts with TP53BP1 (IntAct/BioGRID) [PMID 29656893]; TP53RK (BioGRID) [PMID 35831314]; TPD52L2 (BioGRID) [PMID 26344197]; TPP1 (BioGRID) [PMID 32994395]; TRAF4 (BioGRID) [PMID 32994395]; TRAF7 (BioGRID) [PMID 32296183]; TRAK1 (IntAct/BioGRID/HPRD) [PMID 12435728, 12724313, 24995978, 27705803]; TRAK2 (IntAct/BioGRID/HPRD) [PMID 12435728, 26186194, 28514442, 33961781]; TRIM11 (BioGRID) [PMID 32994395]; TRIM25 (BioGRID) [PMID 29117863]; TRIM27 (BioGRID) [PMID 32994395]; TRIM28 (BioGRID) [PMID 32994395]; TRIM66 (BioGRID) [PMID 31753913]; TRIM67 (BioGRID) [PMID 36215168]; TRIP12 (BioGRID) [PMID 32994395]; TRIT1 (BioGRID) [PMID 32994395]; TRMT10C (BioGRID) [PMID 32994395]; TRMT5 (BioGRID) [PMID 32994395]; TRMT6 (BioGRID) [PMID 32994395]; TSG101 (BioGRID) [PMID 32994395]; TSPYL1 (BioGRID) [PMID 32994395]; TTC31 (BioGRID) [PMID 32994395]; TTC4 (BioGRID) [PMID 32994395]; TUBA1A (BioGRID) [PMID 32994395]; TUBA1B (BioGRID) [PMID 32994395].
OGT interacts with TUBA1C (IntAct/BioGRID) [PMID 27705803, 32994395]; TUBA4A (BioGRID) [PMID 32994395]; TUBB (BioGRID) [PMID 32994395]; TUBB2A (BioGRID) [PMID 32994395]; TUBB2B (BioGRID) [PMID 32994395]; TUBB3 (BioGRID) [PMID 32994395]; TUBB4A (BioGRID) [PMID 32994395]; TUBB4B (BioGRID) [PMID 32994395]; TUBB6 (BioGRID) [PMID 32994395]; TUBG1 (BioGRID) [PMID 32994395]; TUFM (BioGRID) [PMID 32994395]; TXNDC5 (BioGRID) [PMID 32994395]; U2AF2 (BioGRID) [PMID 32994395]; UBA1 (BioGRID) [PMID 32994395]; UBA3 (BioGRID) [PMID 32994395]; UBA5 (BioGRID) [PMID 32994395]; UBC (BioGRID) [PMID 28190767]; UBE2Q1 (BioGRID) [PMID 32994395]; UBL4A (BioGRID) [PMID 23246001]; UBN1 (BioGRID) [PMID 27217568]; UBR7 (BioGRID) [PMID 32994395]; UBXN6 (BioGRID) [PMID 32994395]; UCHL5 (BioGRID) [PMID 32994395]; UFL1 (BioGRID) [PMID 32807901]; UMPS (BioGRID) [PMID 32994395].
OGT interacts with UNC119 (IntAct/BioGRID) [PMID 27173435]; UNK (BioGRID) [PMID 25737280]; UPF1 (DIP) [PMID 21209336]; UPF3B (BioGRID) [PMID 32994395]; UQCRC1 (BioGRID) [PMID 32994395]; URI1 (IntAct) [PMID 27505673]; URM1 (IntAct/DIP) [PMID 21209336]; USP14 (BioGRID) [PMID 32994395]; USP47 (DIP) [PMID 21209336]; USP7 (BioGRID) [PMID 26678539]; UTP18 (BioGRID) [PMID 32994395]; UTP3 (BioGRID) [PMID 32994395]; VEZF1 (BioGRID) [PMID 32994395]; VIM (BioGRID) [PMID 32994395]; VIPAS39 (BioGRID) [PMID 32994395]; VPS4A (BioGRID) [PMID 32994395]; VPS4B (BioGRID) [PMID 32994395]; VRK1 (BioGRID) [PMID 32994395]; VRK2 (BioGRID) [PMID 32994395]; VRK3 (BioGRID) [PMID 32994395]; WARS1 (BioGRID) [PMID 32994395]; WBP4 (BioGRID) [PMID 32994395]; WDR33 (HPRD) [PMID 17000644]; WDR4 (BioGRID) [PMID 22863883]; WDR5 (IntAct/BioGRID) [PMID 23353889, 27705803, 35831314].
OGT interacts with WDR55 (BioGRID) [PMID 32994395]; WDR82 (IntAct/BioGRID) [PMID 23353889, 35831314]; WRAP73 (IntAct/BioGRID) [PMID 17353931]; WT1 (BioGRID) [PMID 32994395]; WTAP (BioGRID) [PMID 32994395]; WWOX (BioGRID) [PMID 24550385]; WWP2 (BioGRID) [PMID 31048545]; XIAP (BioGRID) [PMID 32994395]; XPO1 (BioGRID) [PMID 32994395]; XRCC4 (BioGRID) [PMID 32994395]; XRCC6 (BioGRID) [PMID 32994395]; XRN2 (BioGRID) [PMID 32994395]; YARS1 (BioGRID) [PMID 32994395]; YBX1 (BioGRID) [PMID 32994395]; YBX3 (BioGRID) [PMID 32994395]; YES1 (BioGRID) [PMID 16434389]; YJU2B (BioGRID) [PMID 32994395]; YME1L1 (BioGRID) [PMID 32994395]; YTHDF2 (BioGRID) [PMID 32994395]; YWHAB (BioGRID) [PMID 35271311]; YWHAE (BioGRID) [PMID 35271311]; YWHAG (BioGRID) [PMID 35271311]; YWHAH (IntAct/BioGRID) [PMID 27705803, 35271311]; YWHAZ (BioGRID) [PMID 35271311]; YY1 (IntAct/BioGRID) [PMID 35140242].
OGT interacts with ZBTB38 (BioGRID) [PMID 29490077]; ZC3H15 (BioGRID) [PMID 32994395]; ZC3HAV1 (BioGRID) [PMID 32994395]; ZCCHC3 (BioGRID) [PMID 32994395]; ZKSCAN4 (BioGRID) [PMID 32994395]; ZKSCAN8 (BioGRID) [PMID 32994395]; ZMYND11 (HPRD) [PMID 17000644]; ZNF124 (IntAct/BioGRID) [PMID 32296183]; ZNF174 (HPRD) [PMID 17000644]; ZNF207 (BioGRID) [PMID 32994395]; ZNF277 (BioGRID) [PMID 32994395]; ZNF317 (HPRD) [PMID 17000644]; ZNF385A (BioGRID) [PMID 32994395]; ZNF397 (BioGRID) [PMID 32994395]; ZNF436 (BioGRID) [PMID 32994395]; ZNF460 (BioGRID) [PMID 32994395]; ZNF48 (BioGRID) [PMID 32994395]; ZNF592 (HPRD) [PMID 17000644]; ZNF622 (BioGRID) [PMID 32994395]; ZNF687 (HPRD) [PMID 17000644]; ZNF70 (BioGRID) [PMID 32994395]; ZNF703 (BioGRID) [PMID 32994395]; ZNF768 (BioGRID/HPRD) [PMID 17000644, 32994395]; ZNF787 (BioGRID) [PMID 32994395]; ZNG1F (BioGRID) [PMID 32994395].
OGT interacts with ZNHIT2 (BioGRID) [PMID 32994395]; ZPR1 (BioGRID) [PMID 22863883, 32994395]; ZRANB1 (BioGRID) [PMID 35944360]; ZRANB2 (BioGRID) [PMID 32994395]; ZSCAN12 (HPRD) [PMID 17000644]; ZSCAN21 (BioGRID) [PMID 32994395]; ZYX (BioGRID) [PMID 34079125].
OGT is in a complex with ARID4A (IntAct) [PMID 11238380, 14559996, 14681455, 20142042, 24189169, 33800128]; ARID4B (IntAct) [PMID 11238380, 14559996, 14681455, 20142042, 24189169, 33800128]; ASH2L (CORUM) [PMID 12670868, 23508102]; ASXL1 (CORUM) [PMID 29556021]; BOD1 (CORUM) [PMID 23508102]; BOD1L1 (CORUM) [PMID 23508102]; BRMS1 (IntAct) [PMID 11238380, 14559996, 14681455, 20142042, 24189169, 33800128]; BRMS1L (IntAct) [PMID 11238380, 14559996, 14681455, 20142042, 24189169, 33800128]; CABIN1 (CORUM) [PMID 27217568]; CXXC1 (CORUM) [PMID 23508102]; DPY30 (CORUM) [PMID 23508102]; HCFC1 (IntAct/CORUM) [PMID 12670868, 14681455, 20018852, 23508102, 24244196, 24788516 and 2 more]; HCFC2 (CORUM) [PMID 23508102]; HDAC1 (IntAct/CORUM) [PMID 11238380, 12670868, 14559996, 14681455, 20142042, 24189169 and 1 more]; HDAC2 (IntAct/CORUM) [PMID 11238380, 12670868, 14559996, 14681455, 20142042, 24189169 and 1 more]; HIRA (CORUM) [PMID 27217568]; HSP90AA1 (CORUM) [PMID 12670868]; HSPA4 (CORUM) [PMID 12670868]; HSPA5 (CORUM) [PMID 12670868]; HSPA8 (CORUM) [PMID 12670868]; ING1 (IntAct) [PMID 11238380, 14559996, 14681455, 20142042, 24189169, 33800128]; ING2 (IntAct) [PMID 11238380, 14559996, 14681455, 20142042, 24189169, 33800128]; KANSL1 (IntAct/CORUM) [PMID 14681455, 20018852, 24244196, 24788516, 25971333]; KANSL2 (IntAct/CORUM) [PMID 14681455, 20018852, 24244196, 24788516, 25971333]; KANSL3 (IntAct/CORUM) [PMID 14681455, 20018852, 24244196, 24788516, 25971333].
OGT is in a complex with KAT8 (IntAct/CORUM) [PMID 14681455, 20018852, 24244196, 24788516, 25971333]; KMT2A (CORUM) [PMID 23508102]; KMT2D (CORUM) [PMID 23508102]; KMT2E (CORUM) [PMID 26678539]; MCRS1 (IntAct/CORUM) [PMID 14681455, 20018852, 24244196, 24788516, 25971333]; MEN1 (CORUM) [PMID 23508102]; PHF20 (IntAct/CORUM) [PMID 14681455, 20018852, 24244196, 24788516, 25971333]; PSIP1 (CORUM) [PMID 23508102]; RBBP4 (IntAct/CORUM) [PMID 11238380, 12670868, 14559996, 14681455, 20142042, 24189169 and 1 more]; RBBP5 (CORUM) [PMID 23508102]; RBBP7 (IntAct/CORUM) [PMID 11238380, 12670868, 14559996, 14681455, 20142042, 24189169 and 1 more]; SAP130 (IntAct) [PMID 11238380, 14559996, 14681455, 20142042, 24189169, 33800128]; SAP30 (IntAct/CORUM) [PMID 11238380, 12670868, 14559996, 14681455, 20142042, 24189169 and 1 more]; SAP30L (IntAct) [PMID 11238380, 14559996, 14681455, 20142042, 24189169, 33800128]; SETD1A (CORUM) [PMID 12670868, 23508102]; SETD1B (CORUM) [PMID 23508102]; SIN3A (IntAct/CORUM) [PMID 11238380, 12670868, 14559996, 14681455, 20142042, 24189169 and 1 more]; SIN3B (CORUM) [PMID 12670868]; SINHCAF (IntAct) [PMID 11238380, 14559996, 14681455, 20142042, 24189169, 33800128]; SP1 (CORUM) [PMID 12670868]; SUDS3 (IntAct/CORUM) [PMID 11238380, 12670868, 14559996, 14681455, 20142042, 24189169 and 1 more]; TET1 (IntAct) [PMID 11238380, 14559996, 14681455, 20142042, 24189169, 33800128]; TRAK1 (CORUM) [PMID 12435728]; TRAK2 (CORUM) [PMID 12435728]; UBN1 (CORUM) [PMID 27217568].
OGT is in a complex with USP7 (CORUM) [PMID 26678539]; WDR5 (IntAct/CORUM) [PMID 12670868, 14681455, 20018852, 23508102, 24244196, 24788516 and 1 more]; WDR82 (CORUM) [PMID 23508102].